Organism: Homo sapiens
Source: ChEA3 tissue library, other lower GI
Content: genes co-expressed with the factor in samples of this tissue

Co-expressed genes (300):
LSM14A, ENPP5, ERBB4, LIN9, MATCAP2, LLNLR-285B5.1, WDHD1, RP11-564D11.3, TFB2M, IMPACT, ZNF146, PPAT, ZNF507, FXR1, ZFP28, GTF2A1, TAF1A, REST, ASF1A, KRAS, THNSL1, URI1, ZWILCH, MTX3, ZXDB,
ZNF420, KLHL14, HSPA13, WDR36, MSH2, POT1, NXT2, ZNF260, ZNF181, HSPA4, RPRD1A, GRPEL2, SMARCAD1, CSE1L, YIPF6, SPIN4, CDC73, RP5-864K19.6, RAB11FIP2, PRPS1P2, TMED10, ZNF92, AGGF1P8, MANEA, MYEF2,
IPO11, ADAM10, BBS12, ZNF780B, GTF2H2C_2, RMP64, ZMYM1, SUV39H2, TAF5, ZNF354C, PURB, HAUS6, ZBTB33, IMPG2, DCLRE1A, WWC2, RASSF8, DTL, RP11-526D8.11, FAM117B, PUS7, PDIK1L, USP48, ZFP1, SMARCA5,
DCAF17, AC069282.6, ZBTB6, ZNF214, PHF6, ABCE1, BCLAF1, USP14, OSBPL11, INTS2, TIGD7, CSRNP3, DSCC1, AC008914.1, GPD2, AC073415.2, STYX, SYNCRIP, TRUB1, GXYLT1, CCNJ, CANX, TMEM33, JADE3, LARP4,
CTD-2062F14.2, RP11-603J24.9, SENP1, ZFP69, CNKSR2, FRS2, TMED8, ZNF670, OCLM, NEDD1, RP11-777F6.3, ALG6, MED21, CNOT6, C18orf54, SOCS4, DNAJC21, NKRF, CAMSAP2, ERCC6L, FMR1, TRMT1L, EIF2S1, C2CD5, METTL18,
TRMT5, TRAPPC13, CENPI, ZFP69B, G2E3, KTN1, CNTNAP3P1, DDX6, SP4, CHIC1, MIS12, CRLS1, TRIM23, CHML, GPR180, ZNF184, VN1R108P, ZNF30, TAS2R20, RP3-468K18.6, UBA6, CHM, E2F7, C5orf22, VMA21,
MSL2, CBFB, G3BP2, NDC1, FGFR1OP2, INTS13, CCNT1, FIGNL1, FAM76B, ZNF569, FBXO30, ZBTB26, LZTFL1, CBR4, ZNF24, SLC25A40, LMAN1, C4orf46, NOXRED1, FBXO5, ADAMTS3, XPR1, EFCAB7, ZNF204P, NUP54,
SFPQ, IQCB1, RNGTT, C21orf91, FNBP1L, RCHY1, OTUD4, FAM199X, PLK4, CATSPERE, ZNF770, CTD-2561J22.2, CDC23, ALKBH1, SLC39A10, MFAP3, NRAS, FIG4, RP11-724O16.1, ARL13A, TLCD4-RWDD3, TRIM60P18, ZNF572, STIL, OPN1SW,
ZNF14, FASTKD3, RBM27, CCNC, RPE, HDAC9, ENOPH1, GUF1, PRKCI, BORA, TADA1, GMPS, RANBP6, RRAGB, MAK16, ZNF107, OR51B4, UHMK1, RBBP8, FCF1P2, MRPL39, SLC25A36, TRIT1, SMC6, ZNF585B,
EIF3EP1, RUMY4, ALG10B, ZBTB11, ZNF680, RBBP9, TSN, BRCC3, KDM1B, USP25, CPNE3, FOXD4L5, SSR1, COPS2, RDX, VN1R81P, BMI1, G3BP1, ZDHHC17, B3GALNT1, TSNAX-DISC1, CTC-493P15.2, CHORDC1, APPL1, MYBL1,
COMMD2, USP1, RFX3, KLHL7, ANKRD13C, SMIM13, FUBP1, SIRT1, BBS10, STAM2, TLK1, ZNF182, CTD-2623N2.3, SAMD12, TMTC3, ABCA11P, ERI1, ARPP19, ATG4C, SNX16, MBLAC2, ZNF443, RP11-168A11.4, AC022153.1, CTC-448F2.6,
LRRC39, TMEM170B, TRIM33, TAF4B, SET, TTC14, POLI, ZNF17, NPM1, ZNF326, SLC30A6, RBL1, ZNF41, SHCBP1, HOMER1, LANCL1, UBA2, RP11-814E24.3, VN1R83P, PDE6C, USP37, PSMD10, RIMOC1, PAX6, HAT1

Transcription factor: ZNF607 (zinc finger protein 607)
